Gene list: regulation of autophagy (GO:0010506)
Species: Caenorhabditis elegans
Database: WormEnrichr library GO Biological Process 2018
Set type: genes annotated to a Gene Ontology biological process

Genes (15):
C33A11.2 daf-15 depd-5 drp-1 F11E6.6 F54B8.4 hlh-30 lipl-4 nprl-2 pcm-1 raga-1 ragc-1 unc-51 W03A5.2 Y105C5A.24
